Phenotype: Double inlet left ventricle
Species: Homo sapiens
Database: Human Phenotype Ontology gene annotations
Description: The condition in which both atria are joined to the left ventricle each by its own atrioventricular valve. Usually there is a hypoplastic right ventricle, which may be on the opposite side of the heart as usual.
Identifier: HP:0011555
Parent terms: is a Single ventricle; is a Double inlet atrioventricular connection

Genes with this phenotype in their diseases (3):
- MAPKAPK5 (MAPK activated protein kinase 5): neurocardiofaciodigital syndrome (OMIM:619869, 1/3)
- NODAL (nodal growth differentiation factor): heterotaxy, visceral, 5, autosomal (OMIM:270100, 3/14)
- PLD1 (phospholipase D1): cardiac valvular defect, developmental (OMIM:212093, 1/6)
